miRNA role in immune response in sepsis
Homo sapiens, Harmonizome dataset WikiPathways Pathways 2024

Link: https://www.wikipathways.org/pathways/WP4329.html
Set type: pathway
Association: protein-pathway associations from curated pathways
Measurement: association by literature curation

Genes (37):
IRAK4, GZMB, TRAF6, NFKBIA, TRAF3, TAB2, CXCL8, LCN2, TLR8, IL6, CHUK, IKBKB, TLR7, ICAM1, CCL4, IL10, REL, VCAM1, IRF1, MAPK14, TNF, IL1A, IKBKG, MYD88, ELANE,
IRAK1, RELA, IRF7, CCL3, IRF5, TLR4, NFKB1, MAPK8, NFKB2, TAB1, RELB, MAP3K7
